Boomerang dysplasia
Mus musculus, Alliance of Genome Resources disease annotations

An osteochondrodysplasia that is characterized by severe dwarfism, dislocated joints, club feet, distinctive facies and dysplastic tubular bones with boomerang-like bowing, has material basis in heterozygous mutation in the FLNB gene on chromosome 3p14.

Identifier: DOID:0050680
Synonyms: boomerang-like skeletal dysplasia; dwarfism with short, bowed, rigid limbs and characteristic facies; Piepkorn dysplasia
Parent terms: is a osteochondrodysplasia; is a Facies; is a Dwarfism
Evidence codes: IEA electronic annotation

Associated genes (1):
- Flnb (filamin, beta): implicated via orthology, IEA based on FLNB (Hsa)
